Curated Gene Ontology annotations of one organism
Evidence codes: ISS sequence or structural similarity

Golgi apparatus (cellular component, GO:0005794)
- PRNP (Major prion protein): located in, ISS

angiogenin-PRI complex (cellular component, GO:0032311)
- ANG (Angiogenin): part of, ISS

basement membrane (cellular component, GO:0005604)
- ANG: located in, ISS

cytoplasm (cellular component, GO:0005737)
- ANG: is active in, ISS

endocytic vesicle (cellular component, GO:0030139)
- ANG: located in, ISS

external side of plasma membrane (cellular component, GO:0009897)
- CCR5 (C-C chemokine receptor type 5): located in, ISS

extracellular region (cellular component, GO:0005576)
- ANG: located in, ISS
- ASIP (Agouti-signaling protein): located in, ISS

membrane raft (cellular component, GO:0045121)
- PRNP: colocalizes with, ISS

nucleolus (cellular component, GO:0005730)
- ANG: located in, ISS

nucleus (cellular component, GO:0005634)
- ANG: located in, ISS; is active in, ISS

plasma membrane (cellular component, GO:0005886)
- PRNP: located in, ISS
- MC1R (Melanocyte-stimulating hormone receptor): located in, ISS
- MRGPRX2 (Mas-related G protein-coupled receptor member X2): located in, ISS
- CCR5: located in, ISS

C-C chemokine receptor activity (molecular function, GO:0016493)
- MRGPRX2: enables, ISS
- CCR5: enables, ISS

G protein-coupled opioid receptor activity (molecular function, GO:0004985)
- MRGPRX2: enables, ISS

G protein-coupled receptor activity (molecular function, GO:0004930)
- MRGPRX2: enables, ISS

RNA nuclease activity (molecular function, GO:0004540)
- ANG: enables, ISS

actin binding (molecular function, GO:0003779)
- ANG: enables, ISS

copper ion binding (molecular function, GO:0005507)
- PRNP: enables, ISS
- ANG: enables, ISS

heparin binding (molecular function, GO:0008201)
- ANG: enables, ISS

mast cell secretagogue receptor activity (molecular function, GO:1990595)
- MRGPRX2: enables, ISS

protein homodimerization activity (molecular function, GO:0042803)
- ANG: enables, ISS

receptor antagonist activity (molecular function, GO:0048019)
- ASIP: enables, ISS

signaling receptor binding (molecular function, GO:0005102)
- ANG: enables, ISS

tRNA-specific ribonuclease activity (molecular function, GO:0004549)
- ANG: enables, ISS

type 1 melanocortin receptor binding (molecular function, GO:0070996)
- ASIP: enables, ISS

actin filament polymerization (biological process, GO:0030041)
- ANG: involved in, ISS

adenylate cyclase-inhibiting G protein-coupled receptor signaling pathway (biological process, GO:0007193)
- MRGPRX2: involved in, ISS

angiogenesis (biological process, GO:0001525)
- ANG: involved in, ISS

cell migration (biological process, GO:0016477)
- MRGPRX2: involved in, ISS

cytoplasmic stress granule assembly (biological process, GO:0034063)
- ANG: involved in, ISS

hematopoietic stem cell proliferation (biological process, GO:0071425)
- ANG: involved in, ISS

mast cell activation (biological process, GO:0045576)
- MRGPRX2: involved in, ISS

mast cell degranulation (biological process, GO:0043303)
- MRGPRX2: involved in, ISS

melanin biosynthetic process (biological process, GO:0042438)
- ASIP: involved in, ISS

negative regulation of adenylate cyclase-activating G protein-coupled receptor signaling pathway (biological process, GO:0106072)
- ASIP: involved in, ISS

negative regulation of apoptotic process (biological process, GO:0043066)
- ANG: involved in, ISS

negative regulation of smooth muscle cell proliferation (biological process, GO:0048662)
- ANG: involved in, ISS

negative regulation of translation in response to stress (biological process, GO:0032055)
- ANG: involved in, ISS

phospholipase C-activating G protein-coupled receptor signaling pathway (biological process, GO:0007200)
- MRGPRX2: involved in, ISS

positive regulation of chemokine production (biological process, GO:0032722)
- MRGPRX2: involved in, ISS

positive regulation of cytokine production (biological process, GO:0001819)
- MRGPRX2: involved in, ISS

positive regulation of endothelial cell proliferation (biological process, GO:0001938)
- ANG: involved in, ISS

positive regulation of neutrophil migration (biological process, GO:1902624)
- MRGPRX2: involved in, ISS

positive regulation of protein secretion (biological process, GO:0050714)
- ANG: involved in, ISS

rRNA transcription (biological process, GO:0009303)
- ANG: involved in, ISS

response to hypoxia (biological process, GO:0001666)
- ANG: involved in, ISS

response to pain (biological process, GO:0048265)
- MRGPRX2: involved in, ISS

signaling (biological process, GO:0023052)
- ANG: involved in, ISS

Organism: Trachypithecus francoisi
